Organism: Homo sapiens
Source: Harmonizome dataset COMPARTMENTS Curated Protein Localization Evidence Scores
Set type: cellular component
Association: protein-cellular component associations by integrating evidence from manual literature curation
Measurement: association by literature curation

Genes (9):
- EIF4EBP3 (eukaryotic translation initiation factor 4E binding protein 3)
- EIF4G2 (eukaryotic translation initiation factor 4 gamma 2)
- EIF4A1 (eukaryotic translation initiation factor 4A1)
- EIF4E (eukaryotic translation initiation factor 4E)
- EIF4G3 (eukaryotic translation initiation factor 4 gamma 3)
- EIF4G1 (eukaryotic translation initiation factor 4 gamma 1)
- EIF4A2 (eukaryotic translation initiation factor 4A2)
- EIF4H (eukaryotic translation initiation factor 4H)
- EIF4B (eukaryotic translation initiation factor 4B)

Gene list: eukaryotic translation initiation factor 4f complex
The eukaryotic translation initiation factor 4F complex is composed of eIF4E, eIF4A and eIF4G; it is involved in the recognition of the mRNA cap, ATP-dependent unwinding of the 5'-terminal secondary structure and recruitment of the mRNA to the ribosome. (Gene Ontology, GO_0016281)
